Curated Gene Ontology annotations of one organism
Evidence codes: EXP inferred from experiment; IDA direct assay; ISS sequence or structural similarity

N-carbamoyl-L-amino-acid hydrolase activity (molecular function, GO:0050538)
- hyuC (N-carbamoyl-L-amino-acid amidohydrolase): enables, EXP PMID:10194852

amidase activity (molecular function, GO:0004040)
- Q6SJY7 (Amidohydrolase-related domain-containing protein): enables, IDA PMID:16885454

hydantoin racemase activity (molecular function, GO:0036348)
- hyuA (Hydantoin racemase): enables, EXP PMID:10949312; enables, ISS

Organism: Paenarthrobacter aurescens
